GO term: amine transport
Species: Gallus gallus
Database: Gene Ontology annotations
Description: The directed movement of amines, including polyamines, organic compounds containing one or more amino groups, into, out of or within a cell, or between cells, by means of some agent such as a transporter or pore.
Identifier: GO:0015837
Parent terms: is a nitrogen compound transport
Child terms with annotated genes: aminergic neurotransmitter loading into synaptic vesicle (2); methylammonium transport (2); ethanolamine transport (3)
Aspect: biological process
Evidence codes: IEA electronic annotation

Genes annotated directly (1):
- DDO (D-aspartate oxidase): involved in, IEA

Further genes annotated to more specific terms (7):
A0A8V0Z2H4, AQP8, FLVCR2, RHAG, SLC18A2, SLC44A1, TATDN3
